Gene list: Human rhinovirus A75 1B (VP2)
Species: Homo sapiens
Database: Enrichr library Virus-Host PPI P-HIPSTer 2020
Set type: human proteins that interact, or are predicted to interact, with a virus or viral protein
Resource: http://phipster.org/

Genes (21):
CSNK2A1, YWHAG, YWHAE, APP, CSMD3, CD55, ITGA4, YWHAQ, ELAVL1, CD46, SRC, STAT3, GRB2, STAT1, YWHAB, SFN, YWHAZ, NPM1, YWHAH, FN1, BRCA1
